Transcription factor: ZNF554 (zinc finger protein 554)
Species: Homo sapiens
Database: ChEA3 tissue library, hematopoietic
Content: genes co-expressed with the factor in samples of this tissue

Co-expressed genes (300):
IGHVII-30-43, CA5A, ETFBKMT, SYTL2, TLCD2, SLC35E3, FAM221A, CHST12, FAM228B, BICRA, RP11-536C10.3, GEMIN6, KB-1980E6.2, MIPOL1, TNFRSF9, FRK, SAG, ADAMTSL3, AMN1, CCDC90B, ERBB2, CYP3A5, ZBTB8B, ZNF471, TNFRSF19,
NME7, PIGP, SPIRE2, GPR157, FGF13, RP11-286N22.8, RPAP2, FBLIM1, DACT3, SSTR2, KCNH6, ZNF382, MOBP, STAP2, ZNF793, ADAMTS4, AC156455.2, PLPP2, INTU, HSD17B2, RP11-177B4.1, ZNF429, PDE4C, RP11-111M22.2, ZSWIM1,
ABCA9, DOCK8-AS1, OPRD1, RIMS2, CCL16, HYAL4, C8orf34, CCDC30, PKD1L2, WTIP, VGLL3, TACC2, ARPIN, ZNF713, TRIM73, TTC7B, ZNF519, ARHGAP28, GRIK2, RP5-1000K24.2, CFAP221, EFCAB3, CNDP1, C5AR2, FBXO48,
NOPCHAP1, RP11-153I24.5, KIAA1328, CACNA1A, SCD5, TSLIG3C, PTPN3, PDE6A, RDH16, RP1L1, ZBTB8A, CDC20B, STPG1, COL9A1, SLC4A8, IYD, SLC14A2, SOX13, PEX26, TSPAN10, ZNF716, GHR, TMEM212, IFT22, CHST6,
LRMDA, DAPK2, ADGRG2, ZFR2, DCP1A, MYO15A, HAMP, EXD1, IZUMO2, BCAS4, RP11-333E13.4, SYNPO2L, CDKL5, SLC30A4, RBM22P2, SH2D3A, CFAP251, PCDHB1, DISP2, ANKS1B, MGAT4C, AACS, GFOD2, FLRT2, NR1I3,
SHISA9, MRLN, MALL, BMPR1A, RP11-570L14.1, PPP5D1P, USHBP1, GALNTL5, MDS2, SCN3B, COLEC12, PPP1R13L, RERG, TMEM192, GSDMA, FITM2, CYP4F8, INSL6, NOS1, DENND2A, HINFP, ADGRF1, LRRC10, DRAXIN, CSPG4P12,
CATSPERG, SYT5, SLFN12L, SLC36A2, TERB1, RP11-455G16.1, DENND2C, ZNF774, ZNF385C, GP2, GTF2IP7, WDPCP, FBXO27, ZNF383, TFPI, SLC1A6, METTL2B, RPP14, C4orf36, ELOC, MARVELD3, DNAAF1, RP11-606M12.1, ZNF843, EMP2,
ZNF70, ZNF556, KIF6, TRABD2A, MYORG, SCRG1, ZNF114, MRPS17P1, CTC-281F24.3, LRRC57, MRPS5, CHST9, GJC1, TRMT9B, NANOG, YIPF4, RP11-551L14.4, CFAP54, BEND2, DSG3, CFAP74, NKAP, MSANTD1, SLC25A53, ZNF486,
SPPL2A, PKNOX1, LRTOMT, AP1M1, CACNG8, TMEM266, GGT6, ELMOD3, HCAR1, GPR85, RP11-217O12.1, ZNF568, KCNJ6, SLITRK2, CTB-159G17.3, C15orf40, RP1-27O5.3, PSPN, TMEM134, SLC46A1, RILPL1, GLB1L3, ADAMTS16, SLC24A2, LILRA5,
SLC22A25, CIROZ, OAZ3, CCNB3P1, CNKSR3, MPLKIP, PRKN, ZNF571, PCDHA4, PLA2G4C, RMDN1, TATDN3, RP11-310N16.1, C2orf92, AAK1, NUBPL, BEST1, TYRO3, HELB, CCR4, TCTN1, GTF2IRD2B, ZDHHC24, KCNV1, TMPRSS4,
P2RX5-TAX1BP3, AVIL, NALCN, AC005086.3, EFCAB12, OPA3, PRR19, ARL10, HES2, STK3, CHST5, TEX9, TCF23, AC073065.3, ITIH5, ABCC9, LIMK1, GDA, HMGB1P39, PTPN14, KCNJ5, WNT9B, SUMF1, ATP6V0D2, NPFFR1,
CTD-2245F17.3, CEACAM22P, SLC52A1, TIPE3, PTGR2, KIR3DX1, CYP27C1, LINC03042, PGBD4, CFAP107, CYP3A43, MYH7B, STMND1, AP4S1, GINS3, FAM9C, SRARP, SHCBP1L, MYO10, FOXK1, TMEM45B, SBSPON, WDR31, DLEC1, DMWD
